Organism: Rattus norvegicus
Source: Gene Ontology annotations
Aspect: molecular function
Evidence codes: IDA direct assay; IEA electronic annotation; IMP mutant phenotype; ISO sequence orthology; ISS sequence or structural similarity

Genes annotated directly (5):
- Ank3 (ankyrin 3): enables, IDA (has input Scn5a; part of positive regulation of membrane depolarization during cardiac muscle cell action potential) PMID:15579534; IMP (has input Scn5a; occurs in cardiac muscle cell) PMID:18180363
- Cachd1 (cache domain containing 1): enables, IEA; ISO
- Sting1 (stimulator of interferon response cGAMP interactor 1): enables, ISS
- Actn2 (actinin alpha 2): enables, IEA; ISO
- Arfgap2 (ARF GTPase activating protein 2): enables, ISS; ISO

Genes annotated directly: enables, ISO (5):
- Nherf1 (NHERF family PDZ scaffold protein 1)
- Ank2 (ankyrin 2)
- Rangrf (RAN guanine nucleotide release factor)
- Fhl1 (four and a half LIM domains 1)
- Stim1 (stromal interaction molecule 1)

Further genes annotated to more specific terms (10):
Abcc9, Akap9, Akt1, Gnao1, Gnb1, Lrg1, Lrrc26, Lrrc38, Lrrc52, Lrrc55

GO term: channel activator activity
Direct interaction with a channel (binding or modification), resulting in its opening. A channel catalyzes energy-independent facilitated diffusion, mediated by passage of a solute through a transmembrane aqueous pore or channel.
Identifier: GO:0099103
Synonyms: channel gating activity
Parent terms: is a channel regulator activity; is a transporter activator activity
Child terms with annotated genes: potassium channel activator activity (12)
